regulation of canonical Wnt signaling pathway
Canis lupus familiaris, Gene Ontology annotations

Any process that modulates the rate, frequency, or extent of the Wnt signaling pathway through beta-catenin, the series of molecular signals initiated by binding of a Wnt protein to a frizzled family receptor on the surface of the target cell, followed by propagation of the signal via beta-catenin, and ending with a change in transcription of target genes.

Identifier: GO:0060828
Synonyms: regulation of canonical Wnt receptor signaling pathway; regulation of canonical Wnt receptor signalling pathway; regulation of canonical Wnt-activated signaling pathway; regulation of Wnt receptor signaling pathway through beta-catenin
Parent terms: is a regulation of Wnt signaling pathway
Regulates: regulates canonical Wnt signaling pathway
Child terms with annotated genes: negative regulation of canonical Wnt signaling pathway (92); positive regulation of canonical Wnt signaling pathway (59)
Aspect: biological process
Evidence codes: IBA biological aspect of ancestor; IEA electronic annotation; ISS sequence or structural similarity

Genes annotated directly (4):
- PSEN1 (presenilin 1): involved in, IEA; ISS
- WWTR1 (WW domain containing transcription regulator 1): involved in, IBA
- RECK (reversion inducing cysteine rich protein with kazal motifs): involved in, IBA
- MUSK (muscle associated receptor tyrosine kinase): involved in, IBA

Genes annotated directly: involved in, IEA (7):
DACT1, GNAQ, GPC3, GSKIP, LOC609612, RNF14, ZNRF3

Genes annotated directly: involved in, IBA; IEA (6):
CCNYL1 AMER2 LRRK2 CCNY AMER3 AMER1

Further genes annotated to more specific terms (141):
- NOTUM (notum, palmitoleoyl-protein carboxylesterase)
- LOC479600 (beta-catenin-interacting protein 1)
- SCEL (sciellin)
- TMEM198B (transmembrane protein 198B)
- CCAR2 (cell cycle and apoptosis regulator 2)
- PRICKLE1 (prickle planar cell polarity protein 1)
- KREMEN1 (kringle containing transmembrane protein 1)
- PTK7 (protein tyrosine kinase 7 (inactive))
- PLEKHA4 (pleckstrin homology domain containing A4)
- APOE (apolipoprotein E)
- TLE1 (TLE family member 1, transcriptional corepressor)
- RSPO3 (R-spondin 3)
- DKK1 (dickkopf WNT signaling pathway inhibitor 1)
- EGR1 (early growth response 1)
- FRAT1 (frequently rearranged in advanced T-cell lymphomas)
- JRK (Jrk helix-turn-helix protein)
- RSPO2 (R-spondin 2)
- DKK3 (dickkopf WNT signaling pathway inhibitor 3)
- CAV1 (caveolin 1)
- LRP4 (LDL receptor related protein 4)
- USP34 (ubiquitin specific peptidase 34)
- UBE2B (ubiquitin conjugating enzyme E2 B)
- SFRP1 (secreted frizzled related protein 1)
- USP8 (ubiquitin specific peptidase 8)
- TMEM198 (transmembrane protein 198)
- DACT3 (dishevelled binding antagonist of beta catenin 3)
- TCF7L2 (transcription factor 7 like 2)
- CDON (cell adhesion associated, oncogene regulated)
- STK3 (serine/threonine kinase 3)
- NPHP3 (nephrocystin 3)
- DAAM2 (dishevelled associated activator of morphogenesis 2)
- RUVBL1 (RuvB like AAA ATPase 1)
- LYPD6 (LY6/PLAUR domain containing 6)
- LATS2 (large tumor suppressor kinase 2)
- PPP2CA (protein phosphatase 2 catalytic subunit alpha)
- STK11 (serine/threonine kinase 11)
- RSPO1 (R-spondin 1)
- CAPRIN2 (caprin family member 2)
- NKD1 (NKD inhibitor of WNT signaling pathway 1)
- AXIN1 (axin 1)
- DKK2 (dickkopf WNT signaling pathway inhibitor 2)
- ADGRA2 (adhesion G protein-coupled receptor A2)
- DDIT3 (DNA damage inducible transcript 3)
- HHEX (hematopoietically expressed homeobox)
- SNAI2 (snail family transcriptional repressor 2)
- SOX9 (SRY-box transcription factor 9)
- PRKN (parkin RBR E3 ubiquitin protein ligase)
- TMEM170B (transmembrane protein 170B)
- CSNK1G2 (casein kinase 1 gamma 2)
- AXIN2 (axin 2)
- WDR20 (WD repeat domain 20)
- TPBG (trophoblast glycoprotein)
- SOX10 (SRY-box transcription factor 10)
- USP47 (ubiquitin specific peptidase 47)
- SOX17 (SRY-box transcription factor 17)
- CCDC88C (coiled-coil domain containing 88C)
- A0A8I3NCT1
- SFRP5 (secreted frizzled related protein 5)
- TLE7 (TLE family member 7)
- UBR5 (ubiquitin protein ligase E3 component n-recognin 5)
- LATS1 (large tumor suppressor kinase 1)
- PIN1 (peptidylprolyl cis/trans isomerase, NIMA-interacting 1)
- LZTS2 (leucine zipper tumor suppressor 2)
- PTPRO (protein tyrosine phosphatase receptor type O)
- GLI3 (GLI family zinc finger 3)
- FERMT1 (FERM domain containing kindlin 1)
- MESP1 (mesoderm posterior bHLH transcription factor 1)
- DAB2 (DAB adaptor protein 2)
- NPHP4 (nephrocystin 4)
- BAMBI (BMP and activin membrane bound inhibitor)
- TNKS (tankyrase)
- ADNP (activity dependent neuroprotector homeobox)
- DKKL1 (dickkopf like acrosomal protein 1)
- NRARP (NOTCH regulated ankyrin repeat protein)
- TBL1XR1 (TBL1X/Y related 1)
- APC (APC regulator of WNT signaling pathway)
- WNK1 (WNK lysine deficient protein kinase 1)
- XIAP (X-linked inhibitor of apoptosis)
- NOG (noggin)
- BICC1 (BicC family RNA binding protein 1)
- GID8 (GID complex subunit 8 homolog)
- FZD9 (frizzled class receptor 9)
- WNT5A (Wnt family member 5A)
- PPM1N (protein phosphatase, Mg2+/Mn2+ dependent 1N (putative))
- EGF (epidermal growth factor)
- CYLD (CYLD lysine 63 deubiquitinase)
- STK4 (serine/threonine kinase 4)
- AMFR (autocrine motility factor receptor)
- HDAC1 (histone deacetylase 1)
- ZBED3 (zinc finger BED-type containing 3)
- WNT11 (Wnt family member 11)
- TMEM88 (transmembrane protein 88)
- TMEM131L (transmembrane 131 like)
- UBAC2 (UBA domain containing 2)
- OTUD5 (OTU deubiquitinase 5)
- EGFR (epidermal growth factor receptor)
- ILK (integrin linked kinase)
- FRMD8 (FERM domain containing 8)
- GREM1 (gremlin 1, DAN family BMP antagonist)
- PTPRU (protein tyrosine phosphatase receptor type U)
- GPC5 (glypican 5)
- SDHAF2 (succinate dehydrogenase complex assembly factor 2)
- DAB2IP (DAB2 interacting protein)
- VCP (valosin containing protein)
- LIMD1 (LIM domain containing 1)
- FAM53B (family with sequence similarity 53 member B)
- SOX4 (SRY-box transcription factor 4)
- TMEM278 (transmembrane protein 278)
- DRAXIN (dorsal inhibitory axon guidance protein)
- SOST (sclerostin)
- TLE3 (TLE family member 3, transcriptional corepressor)
- CTNNB1 (catenin beta 1)
- PFDN5 (prefoldin subunit 5)
- TLE4 (TLE family member 4, transcriptional corepressor)
- DKK4 (dickkopf WNT signaling pathway inhibitor 4)
- RSPO4 (R-spondin 4)
- WNT3A (Wnt family member 3A)
- CHD8 (chromodomain helicase DNA binding protein 8)
- LGR5 (leucine rich repeat containing G protein-coupled receptor 5)
- SFRP4 (secreted frizzled related protein 4)
- TNKS2 (tankyrase 2)
- COL1A1 (collagen type I alpha 1 chain)
- TLE2 (TLE family member 2, transcriptional corepressor)
- LGR4 (leucine rich repeat containing G protein-coupled receptor 4)
- MAD2L2 (mitotic arrest deficient 2 like 2)
- NHERF1 (NHERF family PDZ scaffold protein 1)
- GSK3B (glycogen synthase kinase 3 beta)
- APC2 (APC regulator of WNT signaling pathway 2)
- TGFB1 (transforming growth factor beta 1)
- ATP6AP2 (ATPase H+ transporting accessory protein 2)
- RUVBL2 (RuvB like AAA ATPase 2)
- DAPK3 (death associated protein kinase 3)
- INVS (inversin)
- TLE5 (TLE family member 5, transcriptional modulator)
- NKD2 (NKD inhibitor of WNT signaling pathway 2)
- FRZB (frizzled related protein)
- SFRP2 (secreted frizzled related protein 2)
- LMBR1L (limb development membrane protein 1 like)
- MCC (MCC regulator of WNT signaling pathway)
- GSK3A (glycogen synthase kinase 3 alpha)
- FZD6 (frizzled class receptor 6)
